Transcription factor: MBD4 (methyl-CpG binding domain 4, DNA glycosylase)
Species: Homo sapiens
Database: ChEA3 tissue library, hematopoietic
Content: genes co-expressed with the factor in samples of this tissue

Co-expressed genes (300):
AC005363.9, RP11-359P18.5, RP11-815J4.5, GTF2IP8, TAS2R39, BPIFA2, GYG1P2, EIF4BP5, RP11-19P22.6, RP11-718M20.5, OR7E41P, CALCA, SNRPGP20, RP11-1079J22.1, RP11-359P18.6, AF241726.2, POLR3DP1, CYP4F44P, IDI2, BCAP29, ANKRD18CP, ANO7, EGFL6, KLHDC7B, KRABD5P1,
TGM7, TNK1, NOL8, PPP1R26P3, RPS24P8, ABHD10, RLBP1, RTEL1-TNFRSF6B, MTND3P10, MTRNR2L9, AC067940.1, AC140725.7, CTB-118P15.3, OR4A46P, RP11-67H24.1, THAP12P6, YY1P2, OR52M2P, ASPHD1, RP13-977E11.1, AC105399.2, EIF2AP4, ZNF391, NDRG4, RP11-56P9.10,
HMGN2P22, RPL7AP7, ZNF736P6Y, FABP5P6, ACSM5P1, AC003045.1, CNOT4P1, GTF2F2P2, RPS3AP34, CFHR2, SYT8, MAP1LC3C, ZIC4, KRT25, PSORS1C2, SCGB1D5P, HMGN1P30, KLC4, RPL30P9, RPL23AP76, INPP5F, NOL8P1, FAM187B2P, RHOQ, FEM1AP2,
RP11-529J17.1, RP11-529G21.3, TAF9B, ZFP64, PLA2G15, RP11-256K7.1, KCNS2, KLK9, CSRNP2, SWAP70, STIM2, POLR1B, DEFA11P, NXPE1, AC005040.3, RP11-90K18.1, HCFC2P1, RP11-448N11.1, PRUNE1, RP11-64C12.3, RBM23, MYL6P4, PELI2, CTSF, PIK3R1,
RPS3AP35, OVCA2, TRIM43B, NEU4, CDH22, ZNF846, CCL3P1, SLC22A10, WDR25, EI24P2, SNX17, AC007559.1, RAB4B-EGLN2, EDA2R, RP11-539D10.1, MTF2, SRP72, SCX, FGF18, WAC, C11orf21, ACOT9, DCK, RPS10P14, CTC-505O3.1,
AL365181.1, COQ3, TPT1P13, TXNDC8, SMCO1, ZNF32, BUB1, PRDX3P4, L34079.2, POLM, CABLES1, IFT122, DTX4, TM7SF3, CEPT1, BRCA1, CMBL, POC5, CYP51A1P2, RP11-458F8.3, BOLA3P4, RP11-1166P10.8, LL22NC03-22A12.9, PRDM15, SLBP,
H3P36, MS4A15, RPL23P11, C16orf86, MDN1, EEF1A1P33, ZKSCAN2, OR2AT1P, SSUH2, UBE2L2, OPTN, RP11-436J20.1, PPAT, COX6B1P5, RP11-23J9.6, RP11-98L12.2, CLUHP10, RP11-561N12.1, CEP135, ARRDC1, DHX36, CHKB, RP11-241I20.4, HAGH, AP000343.1,
RP11-389O22.5, HAUS6, PGBD3, VTA1, HSD17B11, TXLNG, ENTREP1, TMPRSS12, MCC, RP11-274B21.12, GOLGA2P10, BNIPL, S100Z, OR1S1, PREP, ZNF112, AC104389.32, BPNT2, SVIL, AC013429.4, CXXC1, ZNF271P, RP11-55J15.2, ZNF821, GPN3,
HTR3E, RP11-140L24.3, ZNF570, CA5BP1, METTL26, PTCHD3P1, CCDC93, CATSPER3, ARID5B, GAR1, ELOCP19, CRHR2, H3P38, DNAJA1P4, MTND5P27, ENOX2, ANKRD33B, CEP43, RP11-29O13.1, MAD2L1BP, RPL23AP77, RARS1P1, CC2D1B, SMARCC2, CHRNA4,
MTRF1, AC108448.2, VIPAS39, TMEM17, BUB3P1, RPL7AP12, CTCF, RMI1, TERF1P1, ATG4D, PFN1P12, VPS13A, RP11-433C9.3, PDSS1, MRPL37, PIGCP1, RNPS1P1, RUSC1, RP11-78H18.2, NAPB, ATPAF1, EIF2B5, EME1, FBXO45, DEMA1,
GOLGA6L22, RP11-382N13.1, ADCY8, MYL6P3, NFATC2IP, PPIAP33, NT5C2, RBP3, RP4-753D5.3, TXNDC17, GUSBP12, RP1-57E3.1, RP1-253B10.2, UFL1, CNTN1, MTND5P28, RP11-89K11.1, LBR, POGLUT3, SLC25A41, RP3-486D24.1, RP11-368M16.6, FKBP14, RP11-333A23.1, HSP90AA2P,
RP11-220H4.6, SUPT20HL1, SMG6, RP11-79P5.3, RBM20, MRPS10, TANC1, AC125238.2, PRP4K, CIMIP2A, NAT8B, IPMK, ESD, FA2H, ATP11C, RP11-64D22.1, TMX1, CTD-2342I9.1, CELF1, MAP2K4P1, ERG, SDHDP1, RP11-271C24.3, ZNF891, RPS7P8
